Organism: Drosophila melanogaster
Source: FlyBase phenotype annotations (phenotypic class, or the anatomical structure affected)

Genes whose perturbation gives this phenotype (2):
- Snap29 (Synaptosomal-associated protein 29kDa): Snap29<B6-21> (somatic clone) PMID:25551675
- pcs (parcas): pcs<Δ1> (pupal stage) PMID:31296556; pcs<GS7166> (pupal stage) PMID:31296556

Phenotype: Golgi cisterna
